Organism: Homo sapiens
Source: ChEA3 tissue library, colon
Content: genes co-expressed with the factor in samples of this tissue

Co-expressed genes (300):
GCC1, NKRF, GTF2F2, ICE1, SDE2, RBAK, CAMSAP1, RANBP2, MASTL, DHX9, ETF1, EIF2S1, CKAP5, XRN2, ADNP2, POLR2B, ZNF35, AHCTF1, POLR1F, ANAPC1, UTP14A, POLA1, FIGNL1, WDCP, DTL,
WDR43, DNM1L, PURB, NUP98, LMBR1, RARS1, RLIM, CBX8, IPO7, FBXO45, ELP1, NCAPD3, MTMR12, PTPN11, TTI1, PRPF4, TOPBP1, ADAM17, ZNF324, RNGTT, ZNF416, ZBTB6, WDR75, RBM12, TCP1,
ZNF8-ERVK3-1, IARS1, EXOC8, CKAP2, ZNF670, KIF14, TCFL5, GAS2L3, DDX21, DHX40, GMPS, MSANTD4, RFC1, RABEP1, RBM27, PLEKHA8, NEMP1, TRIM37, DIS3, NCAPG2, ADO, TXLNG, RFWD3, BCLAF1, CCSAP,
BLM, RLF, GEMIN5, NUP205, IPO5, CKAP2L, ATP6V1E2, NUP133, ZNF146, MTPN, ZNF473, DBF4, HAUS6, HASPIN, FANCM, QSOX2, XPO5, CSE1L, TNPO3, BAG5, RIOK1, CDCA2, CENPI, UTP20, XPO1,
CENPF, SMIM13, PLK4, CDC6, SMG8, SNRNP48, GTF3C4, SET, NAA15, BUB1, UBQLN1, MSH2, SBNO1, TNPO1, XRCC5, ARL13B, NCBP1, NOC3L, FANCB, WDHD1, OSBPL8, GPR180, KPNA4, ZNF184, SLC39A6,
KIF24, NUP58, DDX18, ZKSCAN5, ZWILCH, TTF1, ILF2, VRK1, LRRC58, BICD2, DDX31, NKIRAS1, ALKBH8, SGO2, BAZ1B, SMC4, SMC3, NCAPG, TPP2, MED1, LRPPRC, SOCS7, ATP13A3, CYB5D1, SIRT1,
MATCAP2, UBE3C, PPAT, RNMT, ZNF367, PSMD14, TRMT6, CAMSAP2, CCT6A, FAF2, KLHL15, SLC3A2, PIP5K1A, SF3B3, KIF11, USP1, KIF4A, POLR1E, RRP1B, SND1, ERCC3, PRDX1, SUPT16H, CPAP, CBFB,
GARS1, EIF2AK4, DLGAP5, ERCC6L, DCLRE1A, MBLAC2, THOC3, DDX24, SLC25A32, CHEK1, HAT1, UBA6, ANLN, ZSCAN21, MSH6, PHTF2, PMS2, YWHAG, UBA2, YRDC, ESYT2, KNL1, MTHFD2, NCAPD2, ZNG1B,
DYNC1LI1, CCT2, DDIAS, RACGAP1, HOMER1, UBFD1, EIF4H, ZNF280C, STX6, CHD8, XPO4, HSPD1, TTC27, NEK4, NEDD1, RINT1, AGTPBP1, EFTUD2, EXOC5, TPR, RCBTB1, CCT5, STYX, ECT2, HBS1L,
NDUFAF7, ZNF281, MATR3, ABCE1, GTF2H3, SLBP, ULBP1, OTUD4, ASPM, CAPRIN1, TRIM33, CDK1, TGS1, ZBTB39, CHML, TMX2P1, RRN3, CDC25A, TFAM, EIF3M, YTHDF1, MCTS2, COPS2, OSGIN2, PUS7,
AEN, OSBPL3, CSNK2A1, NUF2, TYW1, ESF1, H2AZ2, ORC1, UHMK1, TXNRD3, API5, SMU1, TEX10, TOP2A, NIN, TRIM23, DDX10, CCDC43, NMD3, CPNE3, TSN, WDR36, ZNF770, SPAG5, ZC3H15,
PRC1, EXO1, KIF20B, SELENOI, PCGF6, MCM8, GNPDA2, PRMT9, FASTKD5, CSNK2A2, UTP18, SRSF1, PRKDC, KIF23, CENPE, CCT4, BTAF1, NFXL1, SRPK2, MIS12, RYK, C4orf46, NOM1, RFC3, MRM2

Transcription factor: GZF1 (GDNF inducible zinc finger protein 1)
